Organism: Sus scrofa
Source: Gene Ontology annotations
Aspect: biological process
Evidence codes: IEA electronic annotation

Genes annotated directly (3):
- ASIC2 (acid sensing ion channel subunit 2): involved in, IEA
- ASIC3 (acid sensing ion channel subunit 3): involved in, IEA
- PKD2L1 (polycystin 2 like 1, transient receptor potential cation channel): involved in, IEA

GO term: sensory perception of sour taste
The series of events required to receive a sour taste stimulus, convert it to a molecular signal, and recognize and characterize the signal. This is a neurological process.
Identifier: GO:0050915
Synonyms: sour taste perception
Parent terms: is a sensory perception of taste
Child terms with annotated genes: detection of chemical stimulus involved in sensory perception of sour taste (1)
